Organism: Mus musculus
Source: miEAA, GO Annotations indirect mature

microRNAs (30):
- mmu-miR-124-3p
- mmu-miR-129-5p
- mmu-miR-142a-3p
- mmu-miR-212-3p
- mmu-miR-216a-5p
- mmu-miR-216b-5p
- mmu-miR-290a-5p
- mmu-miR-292a-5p
- mmu-miR-30a-5p
- mmu-miR-30c-5p
- mmu-miR-329-3p
- mmu-miR-362-3p
- mmu-miR-466d-5p
- mmu-miR-466f-3p
- mmu-miR-466h-5p
- mmu-miR-466i-3p
- mmu-miR-466i-5p
- mmu-miR-466j
- mmu-miR-466k
- mmu-miR-466l-5p
- mmu-miR-466m-5p
- mmu-miR-466n-5p
- mmu-miR-466q
- mmu-miR-467f
- mmu-miR-5101
- mmu-miR-669c-3p
- mmu-miR-669e-3p
- mmu-miR-669m-5p
- mmu-miR-7013-3p
- mmu-miR-7078-3p

microRNA set: 5S rRNA binding (GO:0008097)
